GlyGen Glycosylated Proteins
Organism: Homo sapiens
Source: Harmonizome
Proteins glycosylated by saccharide ligands from glycosylation site citations

G03596YS: CLU, LAMP1
G35235RT: CLU
G20767LB: CELA3B
G72336LC: MUC5B, MUC7
G64206XB: IGHA1
G54845IR: IGHA2
G54982TL: PIGR
G16136DL: CP, FN1, LUM
G34105RF: LTF
G23824AT: VWF
G04959WS: EPO
G36221RT: MMP1
G01629KW: PLAT
G87422CM: IGHM
G85839YN: PLG
G81397LO: PSAP
G06290IR: CD59, CPB2, ORM1
G73073LQ: F10
G01304XG: ARSA
G70593HA: F9
G79243QP: MUC5B, MUC7
G32723SL: MUC2
G75120WS: UMOD
G96503EZ: EPO
G19116TW: CSN1S1, HP, PIGR, PTGDS, UMOD
G01543ZX: F8, HGF, NAGA
G52038JM: LTA
G94514IB: IGHA1
G98208DX: PLXNC1
G86408JD: APOD, CD59, LTF, PIGR, PTGDS
